GO term: negative regulation of immune system process
Species: Mus musculus
Database: Gene Ontology annotations
Description: Any process that stops, prevents, or reduces the frequency, rate, or extent of an immune system process.
Identifier: GO:0002683
Synonyms: down regulation of immune system process; down-regulation of immune system process; downregulation of immune system process
Parent terms: is a regulation of immune system process; is a negative regulation of biological process
Regulates: negatively regulates immune system process
Child terms with annotated genes: negative regulation of antigen processing and presentation (7); negative regulation of tolerance induction (2); negative regulation of leukocyte migration (52); negative regulation of leukocyte activation (213); negative regulation of immune effector process (147); negative regulation of mast cell apoptotic process (4); negative regulation of erythrocyte clearance (2); negative regulation of toll-like receptor signaling pathway (28); negative regulation of toll-like receptor 2 signaling pathway (6); negative regulation of toll-like receptor 4 signaling pathway (12); negative regulation of toll-like receptor 5 signaling pathway (1); negative regulation of cytoplasmic pattern recognition receptor signaling pathway (72); negative regulation of immune response (231); negative regulation of antigen receptor-mediated signaling pathway (48); negative regulation of activation-induced cell death of T cells (5); negative regulation of hemopoiesis (126); negative regulation of Fc-gamma receptor signaling pathway involved in phagocytosis (1); negative regulation of T cell costimulation (1)
Aspect: biological process
Further genes annotated only to more specific terms: 587
Evidence codes: IEA electronic annotation; IMP mutant phenotype; ISO sequence orthology

Genes annotated directly (2):
- Sox9 (SRY (sex determining region Y)-box 9): involved in, IMP PMID:20056916
- Igf1 (insulin-like growth factor 1): involved in, ISO

Genes annotated directly: involved in, IEA (6):
Cd22, Ifnb1, Itch, Nlrc3, Ubash3a, Ubash3b
